D1 dopamine receptor binding
Sus scrofa, Gene Ontology annotations

Binding to a D1 dopamine receptor.

Identifier: GO:0031748
Synonyms: D1A dopamine receptor binding
Parent terms: is a dopamine receptor binding
Aspect: molecular function
Evidence codes: IBA biological aspect of ancestor; IEA electronic annotation; ISS sequence or structural similarity

Genes annotated directly (5):
- ARRB2 (arrestin beta 2): enables, IBA; IEA
- CAV2 (caveolin 2): enables, ISS PMID:15569306
- GNAS (GNAS complex locus): enables, IBA
- PTGER1 (prostaglandin E receptor 1): enables, IEA
- VPS35 (VPS35 retromer complex component): enables, IEA
